Structure: Dapp
Species: Caenorhabditis elegans
Database: WormBase anatomy annotations
Description: embryonic cell
Identifier: WBbt:0005870
Parent terms: is a embryonic cell

Genes expressed here (3):
- pal-1 (Homeobox protein pal-1): WBPaper00004499
- fkh-2 (Forkhead box protein fkh-2): WBPaper00004461
- pes-1 (Forkhead box protein pes-1): WBPaper00001926

Genes expressed here: WBPaper00040986 (14):
- mep-1 (MOG interacting and ectopic P-granules protein 1)
- B0310.2 (C2H2-type domain-containing protein;Putative zinc finger protein B0310.2)
- nhr-49 (NR LBD domain-containing protein;Nuclear hormone receptor family member nhr-49)
- fkh-4 (Forkhead box protein fkh-4)
- hlh-26 (Helix-loop-helix protein 26)
- tbx-8 (T-box transcription factor tbx-8)
- elt-6 (Transcription factor elt-6)
- dhhc-10 (Palmitoyltransferase)
- attf-4 (AT hook-containing protein attf-4)
- cdc-5L (Cell division cycle 5-like protein)
- myrf-2 (Myelin regulatory factor homolog 2, N-terminal)
- lin-26 (Transcription factor lin-26)
- ceh-21 (Homeobox protein ceh-21)
- die-1 (C2H2-type domain-containing protein)
